microRNA set: GO0044424 intracellular part
Species: Mus musculus
Database: miEAA, miRWalk GO mature

microRNAs (7):
- mmu-miR-324-3p
- mmu-miR-758-3p
- mmu-miR-9-5p
- mmu-miR-19b-3p
- mmu-miR-17-5p
- mmu-miR-15a-5p
- mmu-miR-34b-5p
